Set: FGFR4
Species: Homo sapiens
Database: Harmonizome dataset PhosphoSitePlus Substrates of Kinases
Description: fibroblast growth factor receptor 4. The protein encoded by this gene is a member of the fibroblast growth factor receptor family, where amino acid sequence is highly conserved between members and throughout evolution. FGFR family members differ from one another in their ligand affinities and tissue distribution. A full-length representative protein would consist of an extracellular region, composed of three immunoglobulin-like domains, a single hydrophobic membrane-spanning segment and a cytoplasmic tyrosine kinase domain. The extracellular portion of the protein interacts with fibroblast growth factors, setting in motion a cascade of downstream signals, ultimately influencing mitogenesis and differentiation. The genomic organization of this gene, compared to members 1-3, encompasses 18 exons rather than 19 or 20. Although alternative splicing has been observed, there is no evidence that the C-terminal half of the IgIII domain of this protein varies between three alternate forms, as indicated for members 1-3. This particular family member preferentially binds acidic fibroblast growth factor and, although its specific function is unknown, it is overexpressed in gynecological tumor samples, suggesting a role in breast and ovarian tumorigenesis. [provided by RefSeq, Jul 2008] (NCBI Entrez Gene Database, 2264)
Link: http://www.ncbi.nlm.nih.gov/gene/2264
Set type: kinase
Association: substrate-kinase associations from low-throughput or high-throughput phosphoproteomics data
Measurement: association by data aggregation

Genes (1):
FGFR4
